Organism: Homo sapiens
Source: GTRD 20.06 (part 2 of 6)
Method: at least one ChIP-seq meta-cluster of the factor in the promoter, -1000 to +100 bp from the transcription start site

Bound genes, continued:
CDK4, CDK5, CDK5R1, CDK5RAP1, CDK5RAP2, CDK5RAP3, CDK6, CDK6-AS1, CDK7, CDK8, CDK9, CDKAL1, CDKL1, CDKL2, CDKL3, CDKL4, CDKL5, CDKN1A, CDKN1B, CDKN1C, CDKN2A, CDKN2AIP, CDKN2B, CDKN2B-AS1, CDKN2C,
CDKN2D, CDKN3, CDNF, CDON, CDPF1, CDR2, CDR2-DT, CDR2L, CDRT15P3, CDS1, CDS2, CDT1, CDV3, CDYL, CDYL-AS1, CDYL2, CEACAM1, CEACAM16-AS1, CEACAM7, CEBPA, CEBPA-DT, CEBPB, CEBPB-AS1, CEBPG, CEBPZ,
CECR2, CECR3, CELF1, CELF2, CELF3, CELF4, CELF5, CELF6, CELSR1, CELSR3, CEMIP, CEMIP2, CEMP1, CENATAC, CEND1, CENPA, CENPB, CENPBD1P, CENPC, CENPE, CENPF, CENPH, CENPI, CENPL, CENPM,
CENPN, CENPO, CENPP, CENPQ, CENPS, CENPS-CORT, CENPT, CENPU, CENPV, CENPW, CEP112, CEP120, CEP126, CEP128, CEP131, CEP135, CEP15, CEP152, CEP162, CEP164, CEP170, CEP170B, CEP19, CEP20, CEP250,
CEP290, CEP295, CEP350, CEP41, CEP43, CEP55, CEP57, CEP57L1, CEP63, CEP68, CEP70, CEP72, CEP76, CEP78, CEP83, CEP83-DT, CEP85, CEP85L, CEP89, CEP95, CEPT1, CERCAM, CERK, CERKL, CEROX1,
CERS1, CERS2, CERS4, CERS5, CERS6, CERT1, CES1, CES2, CES5A, CETN2, CETN3, CETN3-AS1, CFAP119, CFAP144, CFAP184, CFAP20, CFAP206, CFAP210, CFAP221, CFAP263, CFAP276, CFAP298, CFAP298-TCP10L, CFAP36, CFAP410,
CFAP418, CFAP418-AS1, CFAP43, CFAP45, CFAP46, CFAP52, CFAP53, CFAP54, CFAP57, CFAP58, CFAP58-DT, CFAP61, CFAP65, CFAP68, CFAP69, CFAP74, CFAP91, CFAP92, CFAP96, CFAP97, CFL1, CFL1P1, CFL2, CFLAR, CGAS,
CGB7, CGGBP1, CGN, CGRRF1, CHAC1, CHAD, CHAF1B, CHAMP1, CHAT, CHCHD1, CHCHD10, CHCHD2, CHCHD2P11, CHCHD4, CHCHD5, CHCHD6, CHCHD7, CHCT1, CHD1, CHD1L, CHD2, CHD3, CHD4, CHD6, CHD7,
CHD8, CHD9, CHDH, CHEK1, CHEK2, CHERP, CHIC2, CHID1, CHIT1, CHKA, CHKB, CHKB-DT, CHL1, CHLSN, CHML, CHMP1A, CHMP1B, CHMP1B2P, CHMP2A, CHMP3, CHMP4A, CHMP4C, CHMP5, CHMP6, CHMP7,
CHN1, CHN2, CHODL, CHORDC1, CHP1, CHPF, CHPT1, CHRAC1, CHRDL1, CHRFAM7A, CHRNA1, CHRNA4, CHRNA5, CHRNA7, CHRNA9, CHRNB1, CHRNB4, CHRND, CHRNE, CHST1, CHST11, CHST12, CHST13, CHST14, CHST15,
CHST6, CHST8, CHSY1, CHTF18, CHTF8, CHTOP, CHUK, CIAO1, CIAO2B, CIAO3, CIAPIN1, CIART, CIB1, CIB2, CIB4, CIBAR2, CIC, CIDECP1, CIITA, CILK1, CILP, CILP2, CIMAP3, CIMIP1, CIMIP2C,
CIMIP5, CIMIP6, CINP, CIP2A, CIPC, CIRBP, CIROZ, CIRSR, CISD1, CISD2, CISD3, CISH, CISTR, CIT, CITED1, CITED2, CITED4, CIZ1, CKAP2, CKAP2-DT, CKAP2L, CKAP4, CKAP5, CKB, CKLF,
CKLF-CMTM1, CKM, CKMT2-AS1, CKS1B, CKS2, CLASP1, CLASP2, CLASRP, CLBA1, CLCC1, CLCF1, CLCN2, CLCN3, CLCN4, CLCN5, CLCN6, CLCN7, CLCNKA, CLCNKB, CLDN10-AS1, CLDN12, CLDN23, CLDN25, CLDN3, CLDN4,
CLDN6, CLDN7, CLDND1, CLDND1-AS1, CLDND2, CLEC16A, CLEC4OP, CLGN, CLHC1, CLIC1, CLIC2, CLIC3, CLIC4, CLIP1, CLIP3, CLK1, CLK2, CLK3, CLK4, CLMB, CLMN, CLMP, CLN3, CLN5, CLN6,
CLN8, CLN8-AS1, CLOCK, CLP1, CLPB, CLPP, CLPSL2, CLPTM1, CLPTM1L, CLPX, CLSPN, CLSTN1, CLSTN3, CLTB, CLTC, CLU, CLUH, CLUL1, CLYBL, CMAS, CMBL, CMC1, CMC2, CMC4, CMIP,
CMKLR1, CMPK1, CMTM3, CMTM4, CMTM6, CMTM7, CMTM8, CMTR2, CNBD2, CNDP2, CNEP1R1, CNGA4, CNIH1, CNIH2, CNIH3, CNIH3-AS2, CNIH4, CNKSR2, CNKSR3, CNN1, CNN2, CNN3, CNNM2, CNNM3, CNNM4,
CNOT10, CNOT11, CNOT12, CNOT2, CNOT3, CNOT4, CNOT6, CNOT6L, CNOT7, CNOT8, CNOT9, CNP, CNPPD1, CNPY1, CNPY4, CNR1, CNST, CNTD1, CNTFR, CNTN4, CNTNAP1, CNTNAP2, CNTNAP4, CNTNAP5, CNTNAP5-DT,
CNTRL, CNTROB, COA1, COA3, COA4, COA5, COA6, COA6-AS1, COA7, COA8, COASY, COBL, COBLL1, COG1, COG2, COG3, COG4, COG5, COG6, COG7, COG8, COIL, COL11A2, COL13A1, COL18A1,
COL18A1-AS2, COL19A1, COL1A1, COL20A1, COL21A1, COL22A1, COL24A1, COL27A1, COL2A1, COL4A1, COL4A2, COL4A3, COL4A4, COL6A1, COL6A2, COL6A4P1, COL8A1, COL8A2, COL9A2, COL9A3, COLEC11, COLEC12, COLGALT1, COMMD1, COMMD2,
COMMD3, COMMD3-BMI1, COMMD4, COMMD5, COMMD6, COMMD8, COMMD9, COMP, COMT, COMTD1, COP1, COPA, COPB1, COPB2, COPB2-DT, COPE, COPG1, COPG2, COPRS, COPS2, COPS3, COPS4, COPS5, COPS6, COPS7A,
COPS7B, COPS8, COPS8-DT, COPS9, COPZ1, COQ10A, COQ10B, COQ4, COQ5, COQ6, COQ7, COQ7-DT, COQ8A, COQ8B, COQ9, CORO1A, CORO1B, CORO1C, CORO2A, CORO2B, CORO6, CORO7, CORO7-PAM16, COSMOC, COTL1,
COX10, COX10-DT, COX11, COX15, COX16, COX17, COX18, COX19, COX20, COX4I1, COX5A, COX5B, COX6A1, COX6B1, COX6B2, COX6C, COX7A2, COX7A2L, COX8A, COXFA4L2, CP, CPAMD8, CPAP, CPB2-AS1, CPD,
CPE, CPEB1, CPEB1-AS1, CPEB2, CPEB2-DT, CPEB3, CPEB4, CPED1, CPLANE1, CPLANE2, CPLX1, CPLX2, CPLX3, CPN2, CPNE1, CPNE2, CPNE3, CPNE5, CPNE7, CPNE8, CPNE9, CPOX, CPPED1, CPQ, CPS1,
CPSF1, CPSF3, CPSF4, CPSF4L, CPSF6, CPSF7, CPT1A, CPT1B, CPT1C, CPT2, CPTP, CPXM1, CR1L, CR2, CRABP2, CRACDL, CRACR2A, CRACR2B, CRADD, CRAMP1, CRAT, CRB1, CRB2, CRB3, CRBN,
CRCP, CREB1, CREB3L1, CREB3L2, CREB3L2-AS1, CREB3L4, CREB5, CREBBP, CREBL2, CREBRF, CREBZF, CREG1, CRELD1, CRELD2, CREM, CRHR1, CRIM1, CRIM1-DT, CRIP2, CRIP3, CRIPTO, CRIPTO3, CRISPLD1, CRISPLD2, CRK,
CRKL, CRLF1, CRLS1, CRMP1, CRNKL1, CROCC, CROCCP2, CROCCP3, CROT, CRTAP, CRTC1, CRTC2, CRTC3, CRTC3-AS1, CRY1, CRY2, CRYAB, CRYBA2, CRYBG1, CRYBG2, CRYGN, CRYL1, CRYM, CRYZ, CRYZL1,
CRYZL2P, CRYZL2P-SEC16B, CS, CSAD, CSDE1, CSE1L, CSE1L-DT, CSF1, CSF1R, CSGALNACT1, CSGALNACT2, CSGALNACT2-DT, CSHL1, CSK, CSKMT, CSMD1, CSMD3, CSNK1A1, CSNK1D, CSNK1E, CSNK1G1, CSNK1G2, CSNK1G2-AS1, CSNK1G3, CSNK2A1,
CSNK2B, CSPG4P13, CSPG5, CSPP1, CSRNP1, CSRNP2, CSRP1, CSRP1-AS1, CSRP2, CST3, CSTB, CSTF2, CSTF2T, CSTF3, CSTF3-DT, CSTPP1, CT62, CT66, CT70, CT75, CTB-30L5.1, CTBP1, CTBP1-AS, CTBP1-DT, CTBP2,
CTBS, CTC1, CTCF, CTDNEP1, CTDP1, CTDSP1, CTDSP2, CTDSPL, CTDSPL2, CTF1, CTH, CTHRC1, CTIF, CTLA4, CTNNA1, CTNNA1-AS1, CTNNAL1, CTNNB1, CTNNBIP1, CTNNBL1, CTNND1, CTNND2, CTNS, CTPS1, CTR9,
CTSA, CTSB, CTSC, CTSD, CTSH, CTSL, CTSV, CTTN, CTTNBP2, CTTNBP2NL, CTU1, CTU2, CTXN1, CTXN2, CUEDC1, CUEDC2, CUL1, CUL2, CUL3, CUL4A, CUL4B, CUL5, CUL7, CUL9, CUTA,
CUTC, CUX1, CWC15, CWC22, CWC25, CWC27, CX3CL1, CXADR, CXCL12, CXCL16, CXCL17, CXCL3, CXCR4, CXorf38, CXorf58, CXXC1, CXXC4, CXXC5, CXXC5-AS1, CYB561, CYB561A3, CYB561D1, CYB561D2, CYB5A, CYB5B,
CYB5D1, CYB5D2, CYB5R1, CYB5R2, CYB5R3, CYB5R4, CYBA, CYBC1, CYBRD1, CYC1, CYCS, CYFIP1, CYFIP2, CYGB, CYLD, CYLD-AS1, CYP1A1, CYP1B1, CYP1B1-AS1, CYP20A1, CYP27B1, CYP2J2, CYP2R1, CYP2S1, CYP2U1,
CYP2W1, CYP3A51P, CYP46A1, CYP4F11, CYP4F3, CYP4V2, CYP51A1, CYP51A1-AS1, CYREN, CYRIA, CYRIB, CYS1, CYSRT1, CYSTM1, CYTH1, CYTH2, CYTH3, CYTL1, CZIB, CZIB-DT, D2HGDH, DAAM1, DAB1, DAB2IP, DACH1,
DACH2, DACT3, DACT3-AS1, DAD1, DAG1, DAGLB, DALRD3, DANCR, DANT2, DAP, DAP3, DAPK1, DAPK2, DARS1, DARS1-AS1, DARS2, DAXX, DAZAP1, DAZAP2, DBF4, DBF4B, DBI, DBIL5P, DBN1, DBNDD1,
DBNDD2, DBNL, DBP, DBR1, DBX2, DCAF1, DCAF11, DCAF12, DCAF13, DCAF15, DCAF16, DCAF17, DCAF4, DCAF5, DCAF6, DCAF7, DCAKD, DCBLD1, DCBLD2, DCDC1, DCDC2, DCHS1, DCHS2, DCK, DCLK1,
DCLK2, DCLRE1A, DCLRE1B, DCLRE1C, DCP1A, DCP1B, DCP2, DCPH1, DCTD, DCTN1, DCTN2, DCTN4, DCTN5, DCTN6, DCTN6-DT, DCTPP1, DCUN1D2, DCUN1D3, DCUN1D4, DCUN1D5, DCXR, DCXR-DT, DDA1, DDAH1, DDAH2,
DDB1, DDB2, DDHD1, DDHD1-DT, DDHD2, DDI2, DDIAS, DDIT3, DDIT4, DDIT4L, DDN, DDN-AS1, DDO, DDOST, DDR1, DDRGK1, DDX1, DDX10, DDX11, DDX11-AS1, DDX11L10, DDX11L17, DDX11L5, DDX17, DDX18,
DDX19A, DDX19A-DT, DDX21, DDX23, DDX25, DDX27, DDX31, DDX39A, DDX39B, DDX39B-AS1, DDX3P2, DDX3X, DDX3Y, DDX41, DDX42, DDX46, DDX49, DDX5, DDX50, DDX51, DDX52, DDX54, DDX55, DDX56, DDX59,
DDX59-AS1, DDX6, DDX60L, DEAF1, DECR1, DECR2, DEDD, DEDD2, DEF6, DEF8, DEGS1, DEGS2, DEK, DELE1, DENND11, DENND1A, DENND1B, DENND1C, DENND2A, DENND2B, DENND2C, DENND2D, DENND3, DENND3-AS1, DENND4A,
DENND4B, DENND4C, DENND5A, DENND5B, DENND5B-AS1, DENND6A, DENND6A-DT, DENND6B, DENR, DEPDC1B, DEPDC4, DEPDC5, DEPDC7, DEPP1, DEPTOR, DERA, DERL1, DERL2, DERL3, DES, DESI1, DESI2, DET1, DEXI, DFFA,
DGAT1, DGAT2, DGCR2, DGCR6L, DGCR8, DGKA, DGKD, DGKE, DGKG, DGKK, DGKQ, DGKZ, DGLUCY, DGUOK, DHCR24, DHCR7, DHCR7-DT, DHDDS, DHDH, DHFR, DHFR2, DHH, DHH-AS1, DHODH, DHPS,
DHRS1, DHRS11, DHRS12, DHRS13, DHRS2, DHRS4, DHRS4-AS1, DHRS4L1, DHRS4L2, DHRS7, DHTKD1, DHX15, DHX16, DHX30, DHX32, DHX33, DHX34, DHX35, DHX37, DHX38, DHX40, DHX58, DHX8, DHX9, DIABLO,
DIAPH1, DIAPH2, DIAPH3, DICER1, DICER1-AS1, DIDO1, DIMT1, DIO3, DIO3OS, DIP2A, DIP2B, DIP2C, DIP2C-AS1, DIPK1A, DIPK1B, DIPK2A, DIRAS2, DIS3, DIS3L, DIS3L-AS1, DIS3L2, DISC1, DISP2, DISP3, DIXDC1,
DKC1, DKFZP434A062, DKK1, DKK3, DKKL1, DLAT, DLC1, DLD, DLEU2, DLG1, DLG1-AS1, DLG2, DLG3, DLG4, DLG5, DLGAP3, DLGAP4, DLGAP4-AS1, DLGAP5, DLK2, DLL1, DLL3, DLL4, DLST, DLX1,
DLX2, DLX2-DT, DLX4, DLX6, DMAC2, DMAC2L, DMAP1, DMC1, DMD, DMGDH, DMKN, DMPK, DMRT1, DMRTA1, DMRTA2, DMTF1, DMTF1-AS1, DMTN, DMWD, DMXL1, DMXL2, DNA2, DNAAF1, DNAAF10, DNAAF11,
DNAAF19, DNAAF3, DNAAF5, DNAAF6, DNAAF8, DNAAF9, DNAH1, DNAH11, DNAH14, DNAH2, DNAH9, DNAI1, DNAI4, DNAI7, DNAJA1, DNAJA2, DNAJA2-DT, DNAJB1, DNAJB11, DNAJB12, DNAJB13, DNAJB14, DNAJB2, DNAJB4, DNAJB5,
DNAJB5-DT, DNAJB6, DNAJC1, DNAJC11, DNAJC13, DNAJC14, DNAJC16, DNAJC17, DNAJC18, DNAJC19, DNAJC2, DNAJC21, DNAJC22, DNAJC24, DNAJC25, DNAJC25-GNG10, DNAJC27, DNAJC27-AS1, DNAJC28, DNAJC3, DNAJC3-DT, DNAJC30, DNAJC4, DNAJC5, DNAJC6,
DNAJC7, DNAJC8, DNAJC9-AS1, DNAL1, DNALI1, DNASE1, DNASE1L1, DNASE1L2, DNASE2, DNER, DNLZ, DNM1, DNM1L, DNM2, DNM3, DNMBP, DNMT1, DNMT3A, DNMT3B, DNPEP, DNPEP-AS1, DNPH1, DNTTIP1, DNTTIP2, DOC2A,
DOCK1, DOCK11, DOCK4, DOCK5, DOCK6, DOCK7, DOCK7-DT, DOCK8, DOCK9, DOK1, DOK4, DOK7, DOLK, DOLPP1, DONSON, DOP1A, DORIP1, DOT1L, DPAGT1, DPCD, DPEP1, DPF1, DPF3, DPH1, DPH2,
DPH3, DPH3P2, DPH5, DPH5-DT, DPH6-DT, DPH7, DPM1, DPM2, DPM3, DPP3, DPP6, DPP7, DPP8, DPP9, DPY19L1, DPY19L2, DPY19L2P2, DPY19L2P3, DPY19L3, DPY19L3-DT, DPY19L4, DPY30, DPYD, DPYSL2, DPYSL3,
DPYSL4, DPYSL5, DR1, DRAM1, DRAM2, DRAP1, DRAXIN, DRC10, DRC12, DRC2, DRC4, DRC8, DRC9, DRG1, DRG2, DSCC1, DSE, DSEL-AS1, DSN1, DSP, DSP-AS1, DST, DSTN, DSTYK, DTD1,
DTD2, DTL, DTNA, DTNB, DTNBP1, DTWD1, DTWD2, DTX1, DTX2, DTX4, DTYMK, DUBR, DUS1L, DUS2, DUS3L, DUS4L, DUSP1, DUSP10, DUSP11, DUSP12, DUSP14, DUSP15, DUSP16, DUSP18, DUSP2,
DUSP22, DUSP23, DUSP26, DUSP28, DUSP3, DUSP4, DUSP5, DUSP6, DUSP7, DUSP8, DUSP9, DUT, DUT-AS1, DVL1, DVL2, DVL3, DXO, DYDC1, DYM, DYNC1H1, DYNC1I1, DYNC1I2, DYNC1LI1, DYNC1LI2, DYNC1LI2-DT,
DYNC2H1, DYNC2I1, DYNC2I2, DYNLL1, DYNLL2, DYNLL2-DT, DYNLRB2, DYNLT1, DYNLT2, DYNLT2B, DYNLT3, DYRK1A, DYRK1B, DYRK2, DYRK3, DYRK4, DYSF, DZANK1, DZIP1, DZIP1L, DZIP3, E2F1, E2F3, E2F5, E2F6,
E2F7, E2F8, E4F1, EAF1, EAF2, EAPP, EARS2, EBAG9, EBF1, EBF4, EBLN3P, EBNA1BP2, EBP, EBPL, ECD, ECE1, ECE2, ECH1, ECHDC1, ECHDC2, ECHDC3, ECI1, ECI2, ECI2-DT, ECM2,
ECPAS, ECSIT, ECT2, EDA, EDC3, EDC4, EDDM13, EDEM1, EDEM2, EDEM3, EDF1, EDN2, EDNRB, EDRF1, EDRF1-DT, EEA1, EED, EEF1A1, EEF1A1P23, EEF1A2, EEF1AKMT1, EEF1AKMT2, EEF1AKMT3, EEF1B2, EEF1D,
EEF1E1, EEF1G, EEF2, EEF2K, EEF2KMT, EEFSEC, EEIG1, EEIG2, EEPD1, EFCAB10, EFCAB11, EFCAB12, EFCAB13, EFCAB14, EFCAB5, EFCAB7, EFEMP2, EFHB, EFHC1, EFHD1, EFHD2, EFL1, EFNA1, EFNA3, EFNA4,
EFNA4-EFNA3, EFNB1, EFNB2, EFNB3, EFR3A, EFR3B, EFS, EFTUD2, EGFLAM, EGFR, EGLN2, EGLN3, EGR1, EGR2, EGR3, EHBP1, EHBP1L1, EHD1, EHD2, EHD3, EHD4, EHHADH, EHMT1, EHMT2, EI24,
EID1, EID2, EIF1, EIF1AD, EIF1AX, EIF1AY, EIF1B, EIF2A, EIF2AK1, EIF2AK3, EIF2AK3-DT, EIF2AK4, EIF2B1, EIF2B3, EIF2B4, EIF2B5, EIF2D, EIF2S1, EIF2S2, EIF2S3, EIF3A, EIF3B, EIF3D, EIF3E, EIF3F,
EIF3G, EIF3H, EIF3I, EIF3J, EIF3J-DT, EIF3K, EIF3L, EIF3M, EIF4A1, EIF4A2, EIF4A3, EIF4B, EIF4E, EIF4E1B, EIF4E2, EIF4E3, EIF4EBP1, EIF4EBP2, EIF4EBP3, EIF4ENIF1, EIF4G1, EIF4G2, EIF4H, EIF5, EIF5A2,
EIF5B, EIF6, EIPR1, ELAC2, ELAPOR1, ELAPOR2, ELAVL1, ELAVL2, ELAVL3, ELAVL4, ELAVL4-AS1, ELF1, ELF2, ELF3, ELFN1-AS1, ELK1, ELK4, ELL, ELL2, ELL3, ELMO2, ELMO3, ELMOD1, ELMOD2, ELMOD3,
ELN, ELOA, ELOA-AS1, ELOB, ELOC, ELOF1, ELOVL1, ELOVL2, ELOVL2-AS1, ELOVL3, ELOVL4, ELOVL5, ELOVL6, ELP1, ELP2, ELP3, ELP4, ELP5, ELP6, EMB, EMC1, EMC1-AS1, EMC10, EMC2, EMC3,
EMC4, EMC6, EMC8, EMC9, EMD, EME1, EME2, EMG1, EMG1-1, EMID1, EMILIN1, EMILIN2, EML2, EML2-AS1, EML3, EML4, EML5, EML6, EMP1, EMP2, EMP3, EMSY-DT, EMX2, EMX2OS, EN1,
EN2, EN2-DT, ENAH, ENC1, ENDOD1, ENDOG, ENDOV, ENGASE, ENHO, ENKD1, ENKUR, ENO1, ENO1-AS1, ENO3, ENOPH1, ENOSF1, ENOX1, ENPP1, ENPP2, ENPP3, ENSA, ENSG00000004866, ENSG00000063587, ENSG00000064489, ENSG00000103832,
ENSG00000105793, ENSG00000105889, ENSG00000111671, ENSG00000111780, ENSG00000111850, ENSG00000112541, ENSG00000115239, ENSG00000119812, ENSG00000120341, ENSG00000120709, ENSG00000124224, ENSG00000124593, ENSG00000130703, ENSG00000133961, ENSG00000137843, ENSG00000139323, ENSG00000140650, ENSG00000141858, ENSG00000141979, ENSG00000142539, ENSG00000144455, ENSG00000145391, ENSG00000148362, ENSG00000149557, ENSG00000151067,
ENSG00000151327, ENSG00000154874, ENSG00000156273, ENSG00000157306, ENSG00000158169, ENSG00000158747, ENSG00000159216, ENSG00000159239, ENSG00000159712, ENSG00000162840, ENSG00000163156, ENSG00000163602, ENSG00000164053, ENSG00000164393, ENSG00000164616, ENSG00000165121, ENSG00000166272, ENSG00000166848, ENSG00000167774, ENSG00000167807, ENSG00000169093, ENSG00000170919, ENSG00000171570, ENSG00000171714, ENSG00000172014,
ENSG00000174840, ENSG00000176124, ENSG00000176222, ENSG00000176700, ENSG00000176912, ENSG00000176933, ENSG00000176998, ENSG00000177337, ENSG00000177822, ENSG00000178636, ENSG00000178882, ENSG00000180071, ENSG00000180385, ENSG00000181135, ENSG00000181222, ENSG00000182057, ENSG00000182257, ENSG00000182621, ENSG00000184012, ENSG00000184220, ENSG00000184414, ENSG00000185168, ENSG00000186184, ENSG00000186301, ENSG00000186448,
ENSG00000186854, ENSG00000187812, ENSG00000188002, ENSG00000188086, ENSG00000188185, ENSG00000188223, ENSG00000196096, ENSG00000196295, ENSG00000196605, ENSG00000196826, ENSG00000196951, ENSG00000197099, ENSG00000197182, ENSG00000197536, ENSG00000197912, ENSG00000197943, ENSG00000198106, ENSG00000198211, ENSG00000198923, ENSG00000198948, ENSG00000200084, ENSG00000202360, ENSG00000203321, ENSG00000203441, ENSG00000203497,
ENSG00000203546, ENSG00000203706, ENSG00000203761, ENSG00000203804, ENSG00000204055, ENSG00000204060, ENSG00000204685, ENSG00000204709, ENSG00000204860, ENSG00000205534, ENSG00000205579, ENSG00000205622, ENSG00000205794, ENSG00000206120, ENSG00000206145, ENSG00000206417, ENSG00000206549, ENSG00000206828, ENSG00000207922, ENSG00000212127, ENSG00000213026, ENSG00000213160, ENSG00000213204, ENSG00000213228, ENSG00000213735,
ENSG00000213888, ENSG00000213904, ENSG00000213999, ENSG00000214347, ENSG00000214369, ENSG00000214433, ENSG00000214439, ENSG00000214546, ENSG00000214646, ENSG00000214796, ENSG00000214826, ENSG00000215067, ENSG00000215154, ENSG00000215158, ENSG00000215237, ENSG00000215440, ENSG00000215447, ENSG00000215464, ENSG00000215790, ENSG00000215838, ENSG00000215878, ENSG00000215881, ENSG00000216775, ENSG00000217801, ENSG00000218617,
ENSG00000220347, ENSG00000220412, ENSG00000220804, ENSG00000221990, ENSG00000223398, ENSG00000223401, ENSG00000223473, ENSG00000223478, ENSG00000223508, ENSG00000223635, ENSG00000223653, ENSG00000223725, ENSG00000223734, ENSG00000223745, ENSG00000223768, ENSG00000223797, ENSG00000223799, ENSG00000223935, ENSG00000224032, ENSG00000224043, ENSG00000224086, ENSG00000224128, ENSG00000224157, ENSG00000224167, ENSG00000224311,
ENSG00000224318, ENSG00000224321, ENSG00000224367, ENSG00000224418, ENSG00000224441, ENSG00000224467, ENSG00000224505, ENSG00000224614, ENSG00000224647, ENSG00000224680, ENSG00000224758, ENSG00000224786, ENSG00000224854, ENSG00000224886, ENSG00000224897, ENSG00000224988, ENSG00000225039, ENSG00000225046, ENSG00000225098, ENSG00000225138, ENSG00000225173, ENSG00000225205, ENSG00000225216, ENSG00000225407, ENSG00000225442,
ENSG00000225446, ENSG00000225511, ENSG00000225513, ENSG00000225640, ENSG00000225727, ENSG00000225742, ENSG00000225745, ENSG00000225760, ENSG00000225806, ENSG00000225850, ENSG00000225864, ENSG00000225880, ENSG00000225938, ENSG00000225969, ENSG00000225975, ENSG00000225979, ENSG00000225981, ENSG00000226074, ENSG00000226147, ENSG00000226160, ENSG00000226200, ENSG00000226239, ENSG00000226314, ENSG00000226355, ENSG00000226386,
ENSG00000226419, ENSG00000226435, ENSG00000226465, ENSG00000226510, ENSG00000226580, ENSG00000226652, ENSG00000226659, ENSG00000226756, ENSG00000226803, ENSG00000226822, ENSG00000226853, ENSG00000226864, ENSG00000226912, ENSG00000226942, ENSG00000226964, ENSG00000227014, ENSG00000227036, ENSG00000227038, ENSG00000227110, ENSG00000227262, ENSG00000227295, ENSG00000227398, ENSG00000227406, ENSG00000227413, ENSG00000227438,
ENSG00000227486, ENSG00000227492, ENSG00000227540, ENSG00000227543, ENSG00000227589, ENSG00000227671, ENSG00000227702, ENSG00000227775, ENSG00000227790, ENSG00000227813, ENSG00000227910, ENSG00000227946, ENSG00000227959, ENSG00000228015, ENSG00000228043, ENSG00000228144, ENSG00000228174, ENSG00000228175, ENSG00000228201, ENSG00000228242, ENSG00000228261, ENSG00000228265, ENSG00000228274, ENSG00000228275, ENSG00000228288,
ENSG00000228293, ENSG00000228323, ENSG00000228327, ENSG00000228350, ENSG00000228393, ENSG00000228432, ENSG00000228485, ENSG00000228616, ENSG00000228624, ENSG00000228667, ENSG00000228695, ENSG00000228703, ENSG00000228709, ENSG00000228782, ENSG00000228801, ENSG00000228816, ENSG00000228839, ENSG00000228903, ENSG00000228956, ENSG00000229020, ENSG00000229143, ENSG00000229167, ENSG00000229259, ENSG00000229291, ENSG00000229388,
ENSG00000229539, ENSG00000229582, ENSG00000229666, ENSG00000229672, ENSG00000229694, ENSG00000229766, ENSG00000229862, ENSG00000229931, ENSG00000229947, ENSG00000229970, ENSG00000229989, ENSG00000230021, ENSG00000230061, ENSG00000230091, ENSG00000230124, ENSG00000230185, ENSG00000230258, ENSG00000230310, ENSG00000230337, ENSG00000230373, ENSG00000230402, ENSG00000230433, ENSG00000230438, ENSG00000230530, ENSG00000230555,
ENSG00000230641, ENSG00000230658, ENSG00000230690, ENSG00000230695, ENSG00000230866, ENSG00000230952, ENSG00000231113, ENSG00000231154, ENSG00000231170, ENSG00000231188, ENSG00000231207, ENSG00000231294, ENSG00000231304, ENSG00000231441, ENSG00000231566, ENSG00000231584, ENSG00000231715, ENSG00000231764, ENSG00000231770, ENSG00000231827, ENSG00000231840, ENSG00000231856, ENSG00000231916, ENSG00000232022, ENSG00000232046,
ENSG00000232057, ENSG00000232065, ENSG00000232098, ENSG00000232104, ENSG00000232259, ENSG00000232352, ENSG00000232445, ENSG00000232480, ENSG00000232504, ENSG00000232624, ENSG00000232725, ENSG00000232909, ENSG00000232912, ENSG00000233008, ENSG00000233058, ENSG00000233098, ENSG00000233108, ENSG00000233203, ENSG00000233246, ENSG00000233255, ENSG00000233270, ENSG00000233396, ENSG00000233483, ENSG00000233509, ENSG00000233639,
ENSG00000233806, ENSG00000233825, ENSG00000233871, ENSG00000233937, ENSG00000234062, ENSG00000234076, ENSG00000234323, ENSG00000234336, ENSG00000234350, ENSG00000234360, ENSG00000234494, ENSG00000234509, ENSG00000234535, ENSG00000234571, ENSG00000234678, ENSG00000234685, ENSG00000234690, ENSG00000234699, ENSG00000234773, ENSG00000234775, ENSG00000234832, ENSG00000234928, ENSG00000235010, ENSG00000235013, ENSG00000235021,
ENSG00000235035, ENSG00000235042, ENSG00000235079, ENSG00000235084, ENSG00000235151, ENSG00000235159, ENSG00000235214, ENSG00000235280, ENSG00000235338, ENSG00000235354, ENSG00000235361, ENSG00000235501, ENSG00000235790, ENSG00000235857, ENSG00000235911, ENSG00000235924, ENSG00000235944, ENSG00000236008, ENSG00000236021, ENSG00000236080, ENSG00000236156, ENSG00000236172, ENSG00000236200, ENSG00000236216, ENSG00000236269,
ENSG00000236307, ENSG00000236360, ENSG00000236514, ENSG00000236519, ENSG00000236527, ENSG00000236555, ENSG00000236677, ENSG00000236751, ENSG00000236773, ENSG00000236790, ENSG00000236834, ENSG00000237004, ENSG00000237054, ENSG00000237099, ENSG00000237126, ENSG00000237138, ENSG00000237166, ENSG00000237276, ENSG00000237298, ENSG00000237301, ENSG00000237436, ENSG00000237601, ENSG00000237663, ENSG00000237669, ENSG00000237753,
ENSG00000237786, ENSG00000237854, ENSG00000237864, ENSG00000238045, ENSG00000238058, ENSG00000238123, ENSG00000238132, ENSG00000238150, ENSG00000238166, ENSG00000238287, ENSG00000238290, ENSG00000239445, ENSG00000239500, ENSG00000239523, ENSG00000239569, ENSG00000239899, ENSG00000239911, ENSG00000239941, ENSG00000239985, ENSG00000240006, ENSG00000240050, ENSG00000240063, ENSG00000240338, ENSG00000240429, ENSG00000240704,
ENSG00000240790, ENSG00000240875, ENSG00000241112, ENSG00000241146, ENSG00000241621, ENSG00000241859, ENSG00000241990, ENSG00000242073, ENSG00000242162, ENSG00000242198, ENSG00000242242, ENSG00000242337, ENSG00000242440, ENSG00000242602, ENSG00000242759, ENSG00000242797, ENSG00000243024, ENSG00000243347, ENSG00000243479, ENSG00000243491, ENSG00000243766, ENSG00000243993, ENSG00000244036, ENSG00000244167, ENSG00000244239,
ENSG00000244255, ENSG00000244265, ENSG00000244300, ENSG00000244513, ENSG00000244560, ENSG00000244573, ENSG00000244627, ENSG00000244879, ENSG00000245059, ENSG00000245112, ENSG00000245281, ENSG00000245322, ENSG00000245330, ENSG00000245468, ENSG00000245526, ENSG00000245552, ENSG00000245694, ENSG00000245750, ENSG00000245910, ENSG00000245958, ENSG00000246250, ENSG00000246263, ENSG00000246323, ENSG00000246560, ENSG00000246877,
ENSG00000246889, ENSG00000246982, ENSG00000247199, ENSG00000247324, ENSG00000247699, ENSG00000247735, ENSG00000247844, ENSG00000248015, ENSG00000248101, ENSG00000248121, ENSG00000248235, ENSG00000248275, ENSG00000248278, ENSG00000248334, ENSG00000248740, ENSG00000248925, ENSG00000248996, ENSG00000249085, ENSG00000249112, ENSG00000249141, ENSG00000249215, ENSG00000249240, ENSG00000249421, ENSG00000249494, ENSG00000249540,
ENSG00000249572, ENSG00000249650, ENSG00000249673, ENSG00000249679, ENSG00000249740, ENSG00000249846, ENSG00000249898, ENSG00000249996, ENSG00000250061, ENSG00000250222, ENSG00000250264, ENSG00000250299, ENSG00000250343, ENSG00000250349, ENSG00000250508, ENSG00000250622, ENSG00000250644, ENSG00000250762, ENSG00000250770, ENSG00000250900, ENSG00000250910, ENSG00000250938, ENSG00000251015, ENSG00000251131, ENSG00000251151,
ENSG00000251161, ENSG00000251298, ENSG00000251396, ENSG00000251521, ENSG00000251537, ENSG00000251583, ENSG00000251680, ENSG00000252011, ENSG00000252139, ENSG00000252211, ENSG00000252839, ENSG00000253125, ENSG00000253172, ENSG00000253257, ENSG00000253320, ENSG00000253390, ENSG00000253395, ENSG00000253477, ENSG00000253582, ENSG00000253603, ENSG00000253618, ENSG00000253666, ENSG00000253669, ENSG00000253695, ENSG00000253720,
ENSG00000253852, ENSG00000253882, ENSG00000253893, ENSG00000253917, ENSG00000254027, ENSG00000254054, ENSG00000254197, ENSG00000254271, ENSG00000254363, ENSG00000254455, ENSG00000254489, ENSG00000254553, ENSG00000254554, ENSG00000254607, ENSG00000254635, ENSG00000254670, ENSG00000254678, ENSG00000254692, ENSG00000254732, ENSG00000254779, ENSG00000254791, ENSG00000254854, ENSG00000254860, ENSG00000254929, ENSG00000255050,
ENSG00000255073, ENSG00000255085, ENSG00000255093, ENSG00000255104, ENSG00000255139, ENSG00000255145, ENSG00000255182, ENSG00000255198, ENSG00000255234, ENSG00000255236, ENSG00000255254, ENSG00000255330, ENSG00000255339, ENSG00000255432, ENSG00000255439, ENSG00000255471, ENSG00000255507, ENSG00000255508, ENSG00000255513, ENSG00000255517, ENSG00000255568, ENSG00000255663, ENSG00000255835, ENSG00000255864, ENSG00000255872,
ENSG00000255921, ENSG00000255992, ENSG00000256028, ENSG00000256030, ENSG00000256073, ENSG00000256098, ENSG00000256100, ENSG00000256164, ENSG00000256196, ENSG00000256206, ENSG00000256276, ENSG00000256377, ENSG00000256500, ENSG00000256514, ENSG00000256591, ENSG00000256594, ENSG00000256632, ENSG00000256646, ENSG00000256717, ENSG00000256742, ENSG00000256825, ENSG00000256861, ENSG00000256950, ENSG00000256966, ENSG00000256982

Factor: KLF9 (KLF transcription factor 9)
